Organism: Caenorhabditis elegans
Source: WormBase phenotype annotations

Genes whose perturbation gives this phenotype (12):
- C15F1.14 (ncRNA): (allele) WB:WBVar00088065
- C15F1.5 (RING-type domain-containing protein): (allele) WB:WBVar00088065
- ddx-46 (ATP-dependent RNA helicase PRP5/DDX46/KHDC4 KH domain-containing protein;RNA helicase): (RNAi) WBPaper00036244
- eftu-2 (Tr-type G domain-containing protein): (RNAi) WBPaper00036244
- mir-1831 (ncRNA): (allele) WB:WBVar00088065
- prp-3 (U4/U6 small nuclear ribonucleoprotein Prp3): (RNAi) WBPaper00036244
- puf-5 (Pumilio domain-containing protein 5): (RNAi) WBPaper00029045
- puf-6 (Pumilio domain-containing protein 6): (RNAi) WBPaper00029045
- puf-7 (Pumilio domain-containing protein 7): (RNAi) WBPaper00029045
- sup-39 (ncRNA): (allele) WB:WBVar00088065
- syf-3 (Pre-mRNA-splicing factor Syf1/CRNKL1-like C-terminal HAT-repeats domain-containing protein): (RNAi) WBPaper00036244
- vbh-1 (RNA helicase): (RNAi) WBPaper00036244

Phenotype: oocytes stacked
Oocytes are found one on top of the other in the dorsal to ventral orientation in the gonad.
Identifier: WBPhenotype:0001924
Parent terms: is a oocyte morphology variant
